PMC5884424-NIHMS74384-supplement-Supplementary Table 11.Xlsx-Deg MEP Vs LMPP up-Unnamed 0
Homo sapiens, Enrichr library Rummagene signatures

Study: PMC5884424
Set type: gene sets mined from supplementary tables of open-access papers
Resource: https://rummagene.com/

Labelled up (484):
AAMP, ABCE1, ACAA2, ACADM, ACAT1, ACLY, ACSM1, ACSM3, ACTB, ADD2, ADH5, ADSL, AHCY, AIMP2, AK2, ALDH1B1, AMHR2, ANK1, ANKAR, ANP32E, ANXA2, ANXA2P2, AP2B1, APEX2, APOC1,
ARHGEF12, ARL2, ARL4A, ARV1, ASH2L, ASPM, ATAD5, ATG4A, ATIC, ATP2B4, ATP5F1A, ATP5F1B, ATP5MC1, ATP6V0A2, ATP6V1D, AURKA, AURKB, B3GALNT1, BIRC5, BRCA1, BRIP1, BYSL, C1GALT1C1, CA1, CA2,
CABLES2, CACYBP, CALM2, CAPZA2, CARD9, CASP3, CASP9, CAT, CCDC34, CCDC90B, CCNB2, CCNF, CCT2, CCT3, CCT4, CCT5, CCT7, CCT8, CD2BP2, CD36, CD38, CD40LG, CDC123, CDC23, CDC25A,
CDC45, CDC6, CDK1, CDK6, CENPK, CENPO, CENPU, CENPW, CEP55, CEP97, CFH, CHCHD3, CHCHD4, CHD7, CHP1, CIAPIN1, CISD2, CKS2, CLSPN, CLU, CMPK2, CMSS1, CNRIP1, COPS3, CPB1,
CPPED1, CPSF3, CPVL, CRACD, CRYM, CS, CSF1, CSF2RB, CTNNA1, CTNNBL1, CWC27, CXADR, CXXC1, CYCS, DARS1, DCAF13, DCTPP1, DDX3Y, DEPDC7, DHCR24, DHFR, DHFR2, DHRS9, DHX15, DHX9,
DKC1, DLD, DLGAP5, DNAJC6, DPAGT1, DPM2, DYNLL1, EBNA1BP2, EIF2A, EIF2B2, EIF3A, EIF4E, EIF4G2, ELOC, ELOVL1, EPB42, EPOR, ERAL1, EREG, ERH, ERI2, ETFA, ETV5, EXO1, FABP5,
FABP5P3, FAM114A2, FAM171A1, FAM178B, FANCI, FARP2, FARSA, FASTKD2, FASTKD3, FBXO7, FHL2, FREM1, G6PC3, GAR1, GART, GATA1, GATA2, GDI2, GGCT, GHITM, GINS3, GLRX3, GLYCTK, GNAQ, GNL3,
GOT1, GPATCH4, GPI, GPR137B, GSTZ1, GTF2A2, GTF2F2, GTF3C3, GTPBP4, H2AC4, H2AC8, H2AZ1, HACD3, HADH, HARS1, HBB, HBD, HBS1L, HDAC2, HDC, HEG1, HENMT1, HIGD1A, HLTF, HMGB1,
HMGB2, HMMR, HNRNPA2B1, HNRNPF, HNRNPLL, HPGDS, HSP90AB1, HSP90AB3P, HSPA5, HSPA8, HSPD1, HSPE1, HYAL3, IFRD2, ILF2, INO80C, IPO5, ITGA2B, KATNAL2, KCNH2, KCNN4, KCTD15, KEL, KIF14, KIF15,
KIF23, KIF2C, KIF4A, KIF4B, KIT, KLHDC8B, KLHL27, LDHA, LDHB, LEPR, LHFPL2, LIG4, LRPPRC, LSM5, LYAR, LYSMD1, MACIR, MAOA, MAP7D2, MCM10, MCM2, MCM3, MCM4, MCM7, MCM8,
MDH1, MECOM, MECR, MGST1, MICAL2, MINPP1, MND1, MPC2, MPP1, MPV17L2, MRPL13, MRPL3, MRPL34, MRPS10, MRPS22, MRPS35, MS4A2, MS4A3, MS4A4A, MS4A4E, MT1X, MT2A, MTCH2, MTHFD1, MTHFD2,
MUC1, MVB12A, MYBL2, MYH10, MYL4, NAA38, NARS2, NASP, NCAPG, NCAPG2, NDUFAF1, NDUFB6, NECTIN1, NEK2, NFIA, NIBAN1, NIPSNAP3A, NIPSNAP3B, NLE1, NME1, NOLC1, NOP56, NPM1, NQO1, NUCLEOLIN,
NUDCD3, NUDT4, NUDT5, NUF2, NVL, PAICS, PCLAF, PDCD10, PDCD4, PDHA1, PDHB, PDIA6, PDLIM1, PDSS1, PDZD8, PEX11A, PHTF1, PHYH, PIGN, PIGZ, PKIG, PLEKHA8, PLEKHA8P1, PLIN2, PLS3,
PLXDC2, PMP22, PNMT, PNP, POC1A, POLD2, POLQ, POLR1B, POLR1C, POLR2H, POLRMT, POP7, PPA2, PPIE, PPM1H, PRDX2, PRDX3, PRKAR2B, PRKRA, PSMA4, PSMB2, PSMB5, PSMD14, PSMD8, PSTPIP2,
PTGES3, PTH2R, PUDP, PUF60, RAB3C, RABEPK, RAD51, RAD51AP1, RAN, RAP2B, RCL1, REXO2, RFC2, RFESD, RFT1, RHAG, RMI2, RMND5A, RNASE1, RNASE6, RPA2, RPN1, RPP38, RPS27L, RRP9,
S100A6, SAE1, SARS1, SAYSD1, SDCBP, SDHB, SEPTIN8, SERBP1, SERPINB1, SF3A3, SFXN4, SHCBP1, SHMT1, SINHCAF, SKA2, SKA3, SLC14A1, SLC25A15, SLC25A19, SLC25A5, SLC27A2, SLC27A6, SLC37A4, SLC40A1, SLCO4A1,
SLIRP, SNRPD1, SNW1, SNX11, SNX17, SORBS1, SPC24, SPC25, SPCS1, SPTBN2, SRI, SRPRB, SRSF1, SSB, STMN1, STON2, STRADB, STXBP6, SVOPL, SYNCRIP, TADA2A, TAF9B, TANGO6, TARS1, TBL3,
TC2N, TCP1, TESK2, TFR2, TFRC, THBS1, THNSL1, THOC3, THOC5, TMCO6, TMEM116, TMEM14B, TMEM14C, TMEM14DP, TMEM14EP, TMEM232, TMEM41A, TMPO, TMSB15A, TNFAIP8, TPI1, TPSAB1, TPSB2, TPST1, TREML2,
TRIM6, TRMO, TSN, TTC1, TTC23, TTK, TUBA1B, TUBA1C, TUBB, TWNK, TWSG1, TXLNA, TXNL4B, TYMS, UBE2C, UBE2T, UBE2V2, UBL4A, UGGT2, UMPS, UROD, USP13, VDAC1, VDAC2, WDR12,
WDR76, WT1, XRCC5, ZBTB16, ZEB2, ZNF184, ZNF45, ZNF691, ZW10
